Pseudouridine
Homo sapiens, Harmonizome dataset HMDB Metabolites of Enzymes

A C-glycosyl pyrimidine that consists of uracil having a beta-D-ribofuranosyl residue attached at position 5. The C-glycosyl isomer of the nucleoside uridine. (Chemical Entities of Biological Interest Ontology, CHEBI_17802)

Link: http://www.hmdb.ca/metabolites/HMDB00767
Set type: metabolite
Association: protein-metabolite associations by manual literature curation
Measurement: association by literature curation

Genes (14):
- DKC1 (dyskerin pseudouridine synthase 1)
- PUDP (pseudouridine 5'-phosphatase)
- PUS1 (pseudouridine synthase 1)
- PUS10 (pseudouridine synthase 10)
- PUS3 (pseudouridine synthase 3)
- PUS7 (pseudouridine synthase 7)
- PUS7L (pseudouridine synthase 7 like)
- PUSL1 (pseudouridine synthase like 1)
- RPUSD1 (RNA pseudouridine synthase domain containing 1)
- RPUSD2 (RNA pseudouridine synthase domain containing 2)
- RPUSD3 (RNA pseudouridine synthase D3)
- RPUSD4 (RNA pseudouridine synthase D4)
- TRUB1 (TruB pseudouridine synthase family member 1)
- TRUB2 (TruB pseudouridine synthase family member 2)
